# regulation of developmental process

Organism: Bos taurus
Source: Gene Ontology annotations
Aspect: biological process
Further genes annotated only to more specific terms: 1132
Evidence codes: IEA electronic annotation

Any process that modulates the frequency, rate or extent of development, the biological process whose specific outcome is the progression of a multicellular organism over time from an initial condition (e.g. a zygote, or a young adult) to a later condition (e.g. a multicellular animal or an aged adult).

Genes annotated directly: involved in, IEA (19):
- ACVR1 (activin A receptor type 1)
- ADGRV1 (adhesion G protein-coupled receptor V1)
- CCN3 (cellular communication network factor 3)
- CSF2 (colony stimulating factor 2)
- FAT4 (FAT atypical cadherin 4)
- FGF3 (fibroblast growth factor 3)
- HIF1AN (hypoxia inducible factor 1 subunit alpha inhibitor)
- KIT (KIT proto-oncogene, receptor tyrosine kinase)
- LMO4 (LIM domain only 4)
- NF1 (neurofibromin 1)
- NOTCH1 (notch receptor 1)
- NOTCH2 (notch receptor 2)
- NOTCH3 (notch receptor 3)
- NOTCH4 (notch receptor 4)
- SHH (sonic hedgehog signaling molecule)
- SIRT1 (sirtuin 1)
- TNF (tumor necrosis factor)
- TNFRSF1A (TNF receptor superfamily member 1A)
- VPS35 (VPS35 retromer complex component)

Identifier: GO:0050793
Parent terms: is a regulation of biological process
Regulates: regulates developmental process
Child terms with annotated genes: regulation of cell fate commitment (13); regulation of anatomical structure morphogenesis (363); regulation of development, heterochronic (1); regulation of cell differentiation (694); regulation of epidermis development (38); regulation of muscle organ development (18); regulation of developmental growth (87); regulation of hair follicle maturation (3); regulation of dendrite development (45); negative regulation of developmental process (382); positive regulation of developmental process (588); regulation of dendritic spine development (16); regulation of neural retina development (2); regulation of dermatome development (2); regulation of sclerotome development (1); regulation of neuron projection regeneration (12); regulation of synapse maturation (19); regulation of kidney development (16); regulation of bone trabecula formation (1); regulation of cardiac chamber formation (1); regulation of muscle tissue development (16); regulation of adipose tissue development (7); regulation of apoptotic process involved in development (2); regulation of gonad development (8); regulation of multicellular organismal development (634); regulation of stem cell population maintenance (13); regulation of ovarian follicle development (4); regulation of mesoderm development (2); regulation of ectoderm development (1); regulation of anterior head development (1)
